DH domain binding
Homo sapiens, Harmonizome dataset GO Molecular Function Annotations 2023

Interacting selectively and non-covalently with a DH (Dbl homology) domain of a protein. The DH domain contains three structurally conserved regions separated by more variable regions. It is composed of 11 alpha helices that are folded into a flattened, elongated alpha-helix bundle in which two of the three conserved regions, conserved region 1 (CR1) and conserved region 3 (CR3), are exposed near the centre of one surface. CR1 and CR3, together with a part of alpha-6 and the DH/PH (pleckstrin homology) junction site, constitute the Rho GTPase interacting pocket. (Gene Ontology, GO_0097161)

Link: http://amigo.geneontology.org/amigo/term/GO:0097161
Set type: molecular function
Association: gene-molecular function associations from curated gene annotations
Measurement: association by literature curation

Genes (1):
EPHA4
